# protein desuccinylation

Organism: Xenopus laevis
Source: Gene Ontology annotations
Aspect: biological process
Evidence codes: ISS sequence or structural similarity

The removal of a succinyl group (CO-CH2-CH2-CO) from a residue in a peptide or protein.

Genes annotated directly (2):
- sirt5.L (sirtuin 5 L homeolog): acts upstream of or within, ISS
- sirt5.S (sirtuin 5 S homeolog): acts upstream of or within, ISS

Identifier: GO:0036048
Parent terms: is a protein deacylation
Child terms with annotated genes: peptidyl-lysine desuccinylation (2)
